msh3
Homo sapiens, Harmonizome dataset GeneRIF Biological Term Annotations

mutS homolog 3. The protein encoded by this gene forms a heterodimer with MSH2 to form MutS beta, part of the post-replicative DNA mismatch repair system. MutS beta initiates mismatch repair by binding to a mismatch and then forming a complex with MutL alpha heterodimer. This gene contains a polymorphic 9 bp tandem repeat sequence in the first exon. The repeat is present 6 times in the reference genome sequence and 3-7 repeats have been reported. Defects in this gene are a cause of susceptibility to endometrial cancer. [provided by RefSeq, Mar 2011] (NCBI Entrez Gene Database, 4437)

Set type: biological term
Association: gene-biological term associations from literature-supported statements describing functions of genes
Measurement: association by literature curation

Genes (7):
- MSH2 (mutS homolog 2)
- HLA-A (major histocompatibility complex, class I, A)
- MLH1 (mutL homolog 1)
- DMPK (DM1 protein kinase)
- MLH3 (mutL homolog 3)
- MSH3 (mutS homolog 3)
- PCNA (proliferating cell nuclear antigen)
